microRNA set: Pancreatic secretion
Species: Homo sapiens
Database: miEAA, KEGG mature

microRNAs (989):
hsa-miR-3173-5p hsa-miR-1281 hsa-miR-361-5p hsa-miR-122b-5p hsa-miR-4473 hsa-miR-301b-5p hsa-miR-1272 hsa-miR-585-3p hsa-miR-330-3p hsa-miR-1296-5p hsa-miR-17-5p hsa-miR-890 hsa-miR-7110-3p hsa-miR-1227-5p hsa-miR-3529-3p hsa-miR-4290 hsa-miR-181d-5p hsa-miR-4434 hsa-miR-592 hsa-miR-548b-3p hsa-miR-432-3p hsa-miR-122-3p hsa-miR-7977 hsa-miR-6721-5p hsa-miR-5695
hsa-miR-301b-3p hsa-miR-378b hsa-miR-1197 hsa-miR-4423-5p hsa-miR-2355-3p hsa-miR-6879-5p hsa-miR-548s hsa-miR-6881-3p hsa-miR-6516-5p hsa-miR-31-5p hsa-miR-4726-3p hsa-miR-4684-5p hsa-miR-148b-3p hsa-miR-1297 hsa-miR-7114-5p hsa-miR-190a-3p hsa-miR-548z hsa-miR-30e-5p hsa-miR-4435 hsa-miR-7157-5p hsa-miR-5011-5p hsa-miR-302b-3p hsa-miR-4282 hsa-miR-184 hsa-miR-200c-3p
hsa-miR-224-5p hsa-miR-590-3p hsa-miR-494-3p hsa-miR-4453 hsa-miR-4520-2-3p hsa-miR-6779-5p hsa-miR-30b-5p hsa-miR-6129 hsa-miR-4659b-3p hsa-miR-548d-3p hsa-miR-6769a-5p hsa-miR-208a-5p hsa-miR-18b-5p hsa-miR-452-3p hsa-miR-516b-5p hsa-miR-3689b-5p hsa-miR-192-3p hsa-miR-548az-3p hsa-miR-1236-3p hsa-miR-7156-3p hsa-miR-219a-5p hsa-miR-6833-3p hsa-miR-186-5p hsa-miR-4510 hsa-miR-548e-3p
hsa-miR-3934-5p hsa-miR-4274 hsa-miR-6870-5p hsa-miR-186-3p hsa-let-7e-5p hsa-miR-4486 hsa-miR-5580-3p hsa-miR-1909-3p hsa-miR-6873-3p hsa-miR-3606-3p hsa-miR-1305 hsa-miR-1247-3p hsa-miR-1304-3p hsa-miR-374a-3p hsa-miR-6748-5p hsa-miR-6736-3p hsa-miR-509-3-5p hsa-miR-6079 hsa-miR-4524a-3p hsa-miR-548ac hsa-miR-6794-5p hsa-miR-8063 hsa-miR-203a-3p hsa-miR-7107-5p hsa-miR-3686
hsa-miR-940 hsa-miR-7150 hsa-miR-4262 hsa-miR-1268a hsa-miR-410-3p hsa-miR-516a-3p hsa-miR-4722-5p hsa-miR-6510-3p hsa-miR-6807-5p hsa-miR-376a-3p hsa-miR-7106-3p hsa-miR-6728-3p hsa-miR-548ar-3p hsa-miR-485-5p hsa-miR-23a-5p hsa-miR-4533 hsa-miR-4715-3p hsa-miR-1301-3p hsa-miR-182-5p hsa-miR-337-3p hsa-miR-4296 hsa-miR-6852-3p hsa-miR-4519 hsa-miR-6818-3p hsa-miR-3173-3p
hsa-miR-6128 hsa-miR-4295 hsa-miR-500a-5p hsa-miR-6134 hsa-miR-214-5p hsa-miR-4782-3p hsa-miR-101-3p hsa-miR-520f-3p hsa-miR-133b hsa-miR-4495 hsa-miR-1322 hsa-miR-545-3p hsa-miR-6895-3p hsa-miR-208b-5p hsa-miR-502-3p hsa-miR-7151-3p hsa-miR-6731-5p hsa-miR-6890-3p hsa-miR-16-1-3p hsa-miR-6821-5p hsa-miR-4252 hsa-miR-6769b-3p hsa-miR-8076 hsa-miR-372-3p hsa-miR-513a-3p
hsa-miR-106b-5p hsa-miR-5004-5p hsa-miR-378a-3p hsa-miR-302f hsa-miR-6785-5p hsa-miR-188-3p hsa-miR-6778-5p hsa-miR-6888-5p hsa-miR-5691 hsa-miR-548c-3p hsa-miR-297 hsa-miR-4328 hsa-miR-4675 hsa-miR-6127 hsa-miR-500b-3p hsa-miR-4469 hsa-miR-454-5p hsa-miR-6074 hsa-miR-574-3p hsa-miR-216a-3p hsa-miR-2278 hsa-miR-4755-3p hsa-miR-3180-5p hsa-miR-570-5p hsa-miR-6825-5p
hsa-miR-4725-5p hsa-miR-653-5p hsa-miR-4456 hsa-miR-661 hsa-miR-199a-3p hsa-miR-7154-3p hsa-miR-4772-3p hsa-miR-6827-3p hsa-miR-3163 hsa-miR-3689a-5p hsa-miR-6741-3p hsa-miR-33b-5p hsa-miR-3943 hsa-miR-3667-3p hsa-miR-185-5p hsa-miR-4789-3p hsa-miR-28-3p hsa-miR-8075 hsa-miR-4529-5p hsa-miR-6822-5p hsa-miR-525-5p hsa-miR-4728-3p hsa-miR-6870-3p hsa-miR-6783-3p hsa-miR-3682-5p
hsa-miR-133a-3p hsa-miR-1299 hsa-miR-6857-5p hsa-miR-27b-3p hsa-miR-6864-3p hsa-miR-4447 hsa-miR-130a-3p hsa-miR-6720-5p hsa-miR-4753-3p hsa-miR-146b-5p hsa-miR-1537-5p hsa-miR-3681-3p hsa-miR-1262 hsa-miR-17-3p hsa-miR-6877-5p hsa-miR-3157-3p hsa-miR-363-5p hsa-miR-7106-5p hsa-miR-3921 hsa-miR-1249-5p hsa-miR-6808-5p hsa-miR-143-5p hsa-miR-636 hsa-miR-31-3p hsa-miR-10a-5p
hsa-miR-520b-3p hsa-miR-5706 hsa-miR-6828-5p hsa-miR-4481 hsa-miR-670-5p hsa-miR-6856-5p hsa-miR-181a-2-3p hsa-miR-520d-3p hsa-miR-340-5p hsa-miR-5698 hsa-miR-6084 hsa-miR-6885-3p hsa-miR-4728-5p hsa-miR-6776-5p hsa-miR-548f-3p hsa-miR-655-3p hsa-miR-642a-5p hsa-miR-423-3p hsa-miR-324-3p hsa-miR-378e hsa-miR-192-5p hsa-miR-508-5p hsa-miR-1468-3p hsa-miR-5700 hsa-miR-4668-3p
hsa-miR-4539 hsa-miR-223-5p hsa-miR-4717-5p hsa-miR-603 hsa-miR-4308 hsa-miR-133a-5p hsa-miR-4742-3p hsa-miR-6132 hsa-miR-4257 hsa-miR-4325 hsa-miR-5196-5p hsa-miR-4448 hsa-miR-5692b hsa-miR-4745-5p hsa-miR-26b-5p hsa-miR-3183 hsa-miR-6743-5p hsa-miR-16-5p hsa-miR-504-3p hsa-miR-6754-3p hsa-miR-6508-5p hsa-miR-146a-3p hsa-miR-6745 hsa-miR-6803-5p hsa-miR-212-5p
hsa-miR-10b-5p hsa-miR-369-3p hsa-miR-28-5p hsa-miR-6845-3p hsa-miR-644a hsa-miR-2276-5p hsa-miR-3672 hsa-miR-939-5p hsa-miR-6805-3p hsa-miR-3612 hsa-miR-1277-5p hsa-miR-922 hsa-miR-1307-3p hsa-miR-3150a-3p hsa-miR-365b-3p hsa-miR-744-3p hsa-miR-302a-3p hsa-miR-509-5p hsa-miR-147a hsa-miR-515-5p hsa-miR-629-3p hsa-miR-767-5p hsa-miR-4284 hsa-miR-6747-3p hsa-miR-378f
hsa-miR-132-3p hsa-miR-548bb-3p hsa-miR-670-3p hsa-miR-4692 hsa-miR-3646 hsa-miR-4537 hsa-miR-1205 hsa-miR-4793-3p hsa-miR-1343-5p hsa-miR-651-3p hsa-miR-610 hsa-miR-139-5p hsa-miR-583 hsa-miR-659-3p hsa-miR-6843-3p hsa-miR-675-5p hsa-miR-19b-2-5p hsa-miR-6509-5p hsa-miR-6771-3p hsa-miR-181c-5p hsa-miR-3150b-3p hsa-miR-6847-5p hsa-miR-5589-5p hsa-miR-8085 hsa-miR-5582-3p
hsa-miR-4803 hsa-miR-4441 hsa-miR-8059 hsa-miR-433-3p hsa-miR-320c hsa-miR-454-3p hsa-miR-6512-3p hsa-miR-5697 hsa-miR-548ba hsa-miR-6881-5p hsa-miR-548ah-5p hsa-miR-6736-5p hsa-miR-6884-5p hsa-miR-548au-3p hsa-miR-4776-3p hsa-miR-567 hsa-miR-15a-5p hsa-miR-6499-3p hsa-miR-130b-3p hsa-miR-4755-5p hsa-miR-148a-3p hsa-miR-508-3p hsa-miR-6799-5p hsa-miR-6757-3p hsa-miR-146b-3p
hsa-miR-941 hsa-miR-7111-5p hsa-miR-4279 hsa-miR-4310 hsa-miR-5003-5p hsa-miR-3926 hsa-miR-519d-5p hsa-miR-520g-3p hsa-miR-4260 hsa-miR-4271 hsa-miR-549a-3p hsa-miR-329-3p hsa-miR-4520-3p hsa-miR-449c-5p hsa-miR-6764-5p hsa-miR-5197-3p hsa-miR-3190-5p hsa-miR-93-5p hsa-miR-6810-5p hsa-miR-490-3p hsa-miR-574-5p hsa-miR-4643 hsa-miR-4505 hsa-miR-196a-3p hsa-miR-197-3p
hsa-miR-501-5p hsa-miR-548ai hsa-miR-6752-5p hsa-miR-4280 hsa-miR-877-5p hsa-miR-142-5p hsa-miR-597-5p hsa-miR-580-3p hsa-miR-371a-5p hsa-miR-4465 hsa-miR-744-5p hsa-miR-625-5p hsa-miR-1976 hsa-miR-6780b-5p hsa-miR-6762-5p hsa-miR-3658 hsa-miR-6780a-3p hsa-miR-422a hsa-miR-144-3p hsa-miR-1275 hsa-miR-624-3p hsa-miR-4472 hsa-miR-302d-3p hsa-miR-3201 hsa-miR-3609
hsa-miR-3190-3p hsa-miR-187-3p hsa-miR-6827-5p hsa-miR-4799-5p hsa-miR-634 hsa-miR-6072 hsa-miR-642b-5p hsa-miR-323a-5p hsa-miR-6826-3p hsa-miR-888-3p hsa-miR-217-5p hsa-miR-412-3p hsa-miR-6755-5p hsa-miR-548h-3p hsa-miR-19b-1-5p hsa-miR-142-3p hsa-miR-300 hsa-miR-593-3p hsa-miR-3689e hsa-miR-520a-3p hsa-miR-5585-3p hsa-miR-5692a hsa-miR-425-3p hsa-miR-3692-3p hsa-miR-7112-5p
hsa-miR-4656 hsa-miR-2054 hsa-miR-3185 hsa-miR-5193 hsa-miR-6886-3p hsa-miR-181a-5p hsa-miR-607 hsa-miR-512-3p hsa-miR-6892-3p hsa-miR-3616-3p hsa-miR-301a-5p hsa-miR-6073 hsa-miR-205-5p hsa-miR-1233-5p hsa-miR-4428 hsa-miR-8062 hsa-miR-3654 hsa-miR-335-5p hsa-miR-486-3p hsa-miR-3189-3p hsa-miR-4761-5p hsa-miR-216a-5p hsa-miR-9-5p hsa-miR-484 hsa-miR-1253
hsa-miR-6875-3p hsa-miR-4781-3p hsa-miR-4723-5p hsa-miR-194-3p hsa-miR-384 hsa-miR-4648 hsa-miR-378d hsa-miR-6515-5p hsa-miR-199b-3p hsa-miR-4525 hsa-miR-339-5p hsa-miR-4735-3p hsa-miR-519d-3p hsa-miR-4480 hsa-miR-29b-2-5p hsa-miR-5047 hsa-miR-6511a-5p hsa-miR-5187-3p hsa-miR-6732-3p hsa-miR-483-3p hsa-miR-18a-3p hsa-miR-1343-3p hsa-miR-582-5p hsa-miR-4739 hsa-miR-6833-5p
hsa-miR-92a-3p hsa-miR-6715a-3p hsa-miR-181b-5p hsa-miR-204-5p hsa-miR-449a hsa-miR-6734-3p hsa-miR-3120-3p hsa-miR-4318 hsa-miR-4756-3p hsa-miR-3613-3p hsa-miR-130b-5p hsa-miR-3133 hsa-miR-27a-3p hsa-miR-4714-5p hsa-miR-7111-3p hsa-miR-122-5p hsa-miR-6797-5p hsa-miR-6842-3p hsa-miR-4471 hsa-miR-5590-5p hsa-miR-3973 hsa-miR-526b-3p hsa-miR-4718 hsa-miR-3916 hsa-miR-1296-3p
hsa-miR-4511 hsa-miR-4756-5p hsa-miR-6506-5p hsa-miR-3666 hsa-miR-1915-3p hsa-miR-3650 hsa-miR-20a-5p hsa-miR-4514 hsa-miR-92b-3p hsa-miR-520c-3p hsa-miR-3689d hsa-miR-6851-5p hsa-miR-516b-3p hsa-miR-3130-3p hsa-miR-942-5p hsa-miR-650 hsa-miR-6768-3p hsa-miR-374a-5p hsa-let-7d-5p hsa-miR-3194-5p hsa-miR-2682-5p hsa-miR-3160-5p hsa-miR-3936 hsa-miR-532-3p hsa-miR-338-3p
hsa-miR-4287 hsa-miR-5010-5p hsa-miR-1910-3p hsa-miR-935 hsa-miR-1321 hsa-miR-4789-5p hsa-miR-766-5p hsa-miR-6871-5p hsa-miR-1243 hsa-miR-1276 hsa-miR-6752-3p hsa-miR-6837-3p hsa-miR-5571-5p hsa-miR-218-1-3p hsa-miR-150-5p hsa-miR-3941 hsa-miR-4638-3p hsa-miR-6791-3p hsa-miR-5680 hsa-miR-3614-5p hsa-miR-6832-5p hsa-miR-4540 hsa-miR-4753-5p hsa-miR-4701-5p hsa-miR-340-3p
hsa-miR-365b-5p hsa-miR-6727-3p hsa-miR-4517 hsa-miR-301a-3p hsa-miR-4632-5p hsa-miR-3665 hsa-miR-873-3p hsa-miR-10a-3p hsa-miR-449b-5p hsa-miR-100-5p hsa-miR-6760-5p hsa-miR-19b-3p hsa-miR-215-5p hsa-miR-124-3p hsa-miR-365a-3p hsa-miR-4731-5p hsa-miR-128-1-5p hsa-miR-155-5p hsa-miR-6873-5p hsa-miR-4665-5p hsa-miR-4265 hsa-miR-30c-5p hsa-miR-4716-3p hsa-miR-377-5p hsa-miR-1-3p
hsa-miR-4538 hsa-miR-423-5p hsa-miR-4685-3p hsa-miR-1273h-5p hsa-miR-1913 hsa-miR-4779 hsa-miR-885-5p hsa-miR-3155b hsa-miR-5787 hsa-miR-5583-3p hsa-miR-7843-5p hsa-miR-6842-5p hsa-miR-218-5p hsa-miR-378i hsa-miR-676-3p hsa-miR-19a-5p hsa-miR-6848-3p hsa-miR-3120-5p hsa-miR-6133 hsa-miR-4654 hsa-miR-4688 hsa-miR-148a-5p hsa-miR-4497 hsa-miR-4659b-5p hsa-miR-7162-5p
hsa-miR-6879-3p hsa-miR-5589-3p hsa-miR-3664-5p hsa-miR-3922-5p hsa-miR-500a-3p hsa-miR-4660 hsa-miR-378c hsa-miR-4680-3p hsa-miR-575 hsa-miR-4720-3p hsa-miR-30a-5p hsa-miR-577 hsa-miR-4723-3p hsa-miR-3689c hsa-miR-4445-5p hsa-miR-6783-5p hsa-miR-3978 hsa-miR-381-3p hsa-miR-196a-5p hsa-miR-593-5p hsa-miR-27b-5p hsa-miR-23b-5p hsa-miR-1178-5p hsa-miR-4322 hsa-miR-3129-5p
hsa-miR-6769b-5p hsa-miR-4747-3p hsa-miR-2115-5p hsa-miR-19a-3p hsa-miR-211-5p hsa-miR-215-3p hsa-miR-1252-3p hsa-miR-1228-3p hsa-miR-363-3p hsa-miR-5196-3p hsa-miR-6806-5p hsa-miR-4653-5p hsa-miR-2110 hsa-miR-99b-3p hsa-miR-6766-5p hsa-miR-21-5p hsa-miR-4418 hsa-miR-4716-5p hsa-miR-3671 hsa-miR-6513-3p hsa-miR-4736 hsa-miR-6845-5p hsa-miR-411-3p hsa-miR-146a-5p hsa-miR-6753-5p
hsa-miR-760 hsa-miR-4455 hsa-miR-219b-5p hsa-miR-4741 hsa-miR-488-5p hsa-miR-513b-3p hsa-miR-4508 hsa-miR-365a-5p hsa-miR-3685 hsa-miR-6787-3p hsa-miR-6786-3p hsa-miR-1910-5p hsa-miR-627-3p hsa-miR-654-5p hsa-miR-1911-3p hsa-miR-588 hsa-miR-518f-3p hsa-miR-518b hsa-miR-2276-3p hsa-miR-376b-3p hsa-miR-3125 hsa-miR-6773-3p hsa-miR-4722-3p hsa-miR-6083 hsa-miR-23b-3p
hsa-miR-6771-5p hsa-miR-212-3p hsa-miR-8070 hsa-miR-6778-3p hsa-miR-145-5p hsa-miR-548p hsa-miR-6868-3p hsa-miR-4763-3p hsa-miR-374c-5p hsa-miR-137-3p hsa-miR-6798-5p hsa-miR-6832-3p hsa-miR-665 hsa-miR-5703 hsa-miR-371b-5p hsa-miR-7976 hsa-miR-4446-5p hsa-miR-3911 hsa-miR-510-3p hsa-miR-200b-3p hsa-miR-4433a-3p hsa-miR-4504 hsa-miR-4476 hsa-miR-5590-3p hsa-miR-302c-3p
hsa-miR-5006-3p hsa-miR-411-5p hsa-miR-3689b-3p hsa-miR-3689f hsa-miR-125a-3p hsa-miR-1225-3p hsa-miR-6751-5p hsa-miR-135a-3p hsa-miR-6756-5p hsa-miR-6722-3p hsa-miR-331-5p hsa-miR-4713-5p hsa-miR-450a-2-3p hsa-miR-183-3p hsa-miR-6884-3p hsa-miR-4496 hsa-miR-5572 hsa-miR-4791 hsa-miR-3175 hsa-miR-4701-3p hsa-miR-194-5p hsa-miR-96-5p hsa-miR-4659a-5p hsa-miR-373-5p hsa-miR-4436b-3p
hsa-miR-6811-3p hsa-miR-5089-5p hsa-miR-4762-5p hsa-miR-4436b-5p hsa-miR-568 hsa-let-7a-5p hsa-miR-6799-3p hsa-miR-2467-3p hsa-miR-6800-3p hsa-miR-6795-3p hsa-miR-873-5p hsa-miR-203a-5p hsa-miR-324-5p hsa-miR-6880-5p hsa-miR-128-3p hsa-let-7b-5p hsa-miR-3161 hsa-miR-195-5p hsa-miR-3689a-3p hsa-miR-764 hsa-miR-200b-5p hsa-miR-619-5p hsa-miR-4433b-3p hsa-miR-331-3p hsa-miR-5579-3p
hsa-miR-4707-3p hsa-miR-4691-5p hsa-miR-6816-3p hsa-miR-8067 hsa-miR-4781-5p hsa-miR-4261 hsa-miR-371a-3p hsa-miR-4466 hsa-miR-4786-3p hsa-miR-367-3p hsa-miR-185-3p hsa-miR-424-5p hsa-miR-296-3p hsa-miR-128-2-5p hsa-miR-134-3p hsa-miR-448 hsa-miR-6876-5p hsa-miR-380-3p hsa-miR-4768-5p hsa-miR-541-3p hsa-miR-548a-3p hsa-miR-4775 hsa-miR-372-5p hsa-miR-20b-5p hsa-miR-4286
hsa-miR-4747-5p hsa-miR-4746-3p hsa-miR-8087 hsa-miR-6792-3p hsa-miR-766-3p hsa-miR-616-5p hsa-miR-7845-5p hsa-miR-6516-3p hsa-miR-4793-5p hsa-miR-7110-5p hsa-miR-362-3p hsa-miR-6766-3p hsa-miR-576-5p hsa-miR-6804-5p hsa-miR-1226-3p hsa-miR-320a-3p hsa-miR-548ag hsa-miR-92a-2-5p hsa-miR-6809-3p hsa-miR-520a-5p hsa-miR-3652 hsa-miR-320b hsa-miR-647 hsa-miR-193b-3p hsa-miR-1245b-5p
hsa-miR-34b-5p hsa-miR-4726-5p hsa-miR-4423-3p hsa-miR-4725-3p hsa-miR-3664-3p hsa-miR-6888-3p hsa-miR-4687-3p hsa-miR-6867-5p hsa-miR-101-5p hsa-miR-34b-3p hsa-miR-6859-5p hsa-miR-542-3p hsa-miR-4999-5p hsa-miR-1293 hsa-miR-3944-5p hsa-miR-4430 hsa-miR-6823-5p hsa-miR-4635 hsa-miR-4733-3p hsa-miR-6893-5p hsa-miR-34c-5p hsa-miR-3124-3p hsa-miR-6883-3p hsa-miR-3135b hsa-miR-939-3p
hsa-miR-6878-5p hsa-miR-6852-5p hsa-miR-6858-3p hsa-miR-6754-5p hsa-miR-4721 hsa-miR-4719 hsa-miR-671-5p hsa-miR-519e-5p hsa-miR-6124 hsa-miR-6817-3p hsa-miR-657 hsa-miR-183-5p hsa-miR-4427 hsa-miR-378h hsa-miR-1238-3p hsa-miR-127-5p hsa-miR-6835-5p hsa-miR-4698 hsa-miR-501-3p hsa-miR-4796-3p hsa-miR-3171 hsa-miR-6840-3p hsa-miR-4676-5p hsa-miR-140-3p hsa-miR-4642
hsa-miR-221-3p hsa-miR-6780a-5p hsa-miR-193a-3p hsa-miR-513a-5p hsa-miR-302e hsa-miR-765 hsa-miR-7703 hsa-miR-6086 hsa-miR-570-3p hsa-miR-375-3p hsa-miR-3177-3p hsa-miR-152-3p hsa-miR-6758-5p hsa-miR-3142 hsa-miR-4768-3p hsa-miR-6770-5p hsa-miR-5699-3p hsa-miR-551b-5p hsa-miR-4524b-3p hsa-miR-3919 hsa-miR-1207-5p hsa-miR-4438 hsa-miR-26a-5p hsa-miR-5692c hsa-miR-4724-5p
hsa-miR-615-3p hsa-miR-759 hsa-miR-4270 hsa-miR-329-5p hsa-miR-6836-5p hsa-miR-149-3p hsa-miR-4782-5p hsa-miR-32-5p hsa-miR-6891-5p hsa-miR-33a-5p hsa-miR-7847-3p hsa-miR-455-3p hsa-miR-6829-3p hsa-miR-4640-5p hsa-miR-6835-3p hsa-miR-718 hsa-miR-4516 hsa-miR-6733-3p hsa-miR-504-5p hsa-miR-8485 hsa-miR-18a-5p hsa-miR-5000-5p hsa-miR-513c-3p hsa-miR-4638-5p hsa-let-7f-5p
hsa-miR-432-5p hsa-miR-216b-3p hsa-miR-6508-3p hsa-miR-6130 hsa-miR-1248 hsa-miR-483-5p hsa-miR-6504-3p hsa-miR-6847-3p hsa-miR-509-3p hsa-miR-6501-5p hsa-miR-7113-3p hsa-miR-660-3p hsa-miR-373-3p hsa-miR-944 hsa-miR-7-5p hsa-miR-3187-3p hsa-miR-874-3p hsa-miR-4522 hsa-miR-374b-5p hsa-miR-520e-3p hsa-miR-3622b-5p hsa-miR-1246 hsa-miR-24-3p hsa-miR-4470 hsa-miR-5186
hsa-miR-877-3p hsa-miR-875-3p hsa-miR-4671-3p hsa-miR-6883-5p hsa-let-7c-5p hsa-miR-6514-3p hsa-miR-2116-3p hsa-miR-652-3p hsa-miR-4311 hsa-miR-6891-3p hsa-miR-3909 hsa-miR-4778-3p hsa-miR-6742-3p hsa-miR-6735-5p hsa-miR-2115-3p hsa-miR-136-5p hsa-miR-15b-5p hsa-miR-1268b hsa-miR-6849-3p hsa-miR-106a-5p hsa-miR-6838-3p hsa-miR-1250-5p hsa-miR-93-3p hsa-miR-4446-3p hsa-miR-6750-5p
hsa-miR-3155a hsa-miR-4421 hsa-miR-99a-5p hsa-miR-4483 hsa-miR-4769-5p hsa-miR-3199 hsa-miR-3678-3p hsa-miR-7109-5p hsa-miR-223-3p hsa-miR-383-3p hsa-miR-4680-5p hsa-miR-505-3p hsa-miR-938 hsa-miR-1234-3p hsa-miR-5587-5p hsa-miR-30d-5p hsa-miR-4784 hsa-miR-98-5p hsa-miR-6763-5p hsa-miR-4714-3p hsa-miR-586 hsa-miR-6807-3p hsa-miR-498-5p hsa-miR-379-3p hsa-miR-129-5p
hsa-miR-466 hsa-miR-6749-3p hsa-miR-4709-3p hsa-miR-25-3p hsa-miR-5089-3p hsa-miR-30b-3p hsa-miR-34a-5p hsa-miR-520h hsa-miR-4659a-3p hsa-miR-8052 hsa-miR-511-3p hsa-miR-1261 hsa-miR-155-3p hsa-miR-6889-3p
